Organism: Saccharomyces cerevisiae S288C
Source: Gene Ontology annotations
Aspect: biological process
Evidence codes: IBA biological aspect of ancestor; IMP mutant phenotype

Genes annotated directly (4):
- XRS2 (Xrs2p): involved in, IMP PMID:22214610
- RAD50 (MRX complex DNA-binding subunit): involved in, IMP PMID:22214610
- MRE11 (MRX complex nuclease subunit): involved in, IMP PMID:22214610; IBA
- YKU70 (ATP-dependent DNA helicase YKU70): involved in, IMP PMID:22214610

GO term: mitochondrial double-strand break repair via homologous recombination
The repair of a double-strand break in mitochondrial DNA in which the broken DNA molecule is repaired using homologous sequences.
Identifier: GO:0097552
Synonyms: mtDSB repair via homologous recombination
Parent terms: is a recombinational repair; is a mitochondrial double-strand break repair
